Organism: Homo sapiens
Source: Harmonizome dataset HMDB Metabolites of Enzymes
Set type: metabolite
Association: protein-metabolite associations by manual literature curation
Measurement: association by literature curation

Genes (34):
MOGAT3, APOA4, MOGAT2, MGLL, P4HB, CPT2, LIPA, DGAT1, LIPG, CPT1A, SLC27A1, LIPF, PNPLA4, CEL, LPL, PNLIPRP2, CD36, APOA5, PNLIP, PNLIPRP1, MTTP, APOB, LIPE, PNPLA3, DGAT2,
APOC3, CES1, MOGAT1, APOA1, CPT1B, APOE, CETP, PLB1, LIPC

Gene set: TG(24:0/20:3n6/18:3(9Z,12Z,15Z))
Link: http://www.hmdb.ca/metabolites/HMDB47454
